Relations of Homo sapiens COA7 in curated interaction databases, through Pathway Commons

COA7 interacts with ABCF1 (BioGRID) [PMID 35831314]; ACO2 (BioGRID) [PMID 31536960]; ACOT8 (BioGRID) [PMID 33961781]; ACP5 (BioGRID) [PMID 27432908]; AIFM1 (IntAct/BioGRID) [PMID 29568061, 34079125]; APOO (BioGRID) [PMID 32877691]; ATXN3 (BioGRID) [PMID 29111377]; B3GNT3 (BioGRID) [PMID 33961781]; B3GNT7 (BioGRID) [PMID 33961781]; B4GALT3 (BioGRID) [PMID 33961781]; C11orf54 (BioGRID) [PMID 33961781]; CASP6 (IntAct) [PMID 32814053]; CCN2 (IntAct/BioGRID) [PMID 28514442, 33961781]; CHCHD4 (IntAct/BioGRID) [PMID 26387864, 33961781]; CIMAP1D (BioGRID) [PMID 33961781]; CKMT2 (BioGRID) [PMID 33961781]; CLIC4 (BioGRID) [PMID 31536960]; CLPB (BioGRID) [PMID 32877691]; COX11 (BioGRID) [PMID 33961781]; COX14 (IntAct/BioGRID) [PMID 29568061]; COX15 (BioGRID) [PMID 32877691]; COX4I1 (IntAct/BioGRID) [PMID 29568061, 31536960, 34079125]; CRHBP (IntAct/BioGRID) [PMID 26186194, 28514442, 33961781]; CRIPTO (BioGRID) [PMID 33961781]; CYCS (IntAct) [PMID 32814053].
COA7 interacts with DDI2 (BioGRID) [PMID 26344197]; DIABLO (BioGRID) [PMID 32877691]; DMWD (IntAct) [PMID 32814053]; DNAJC30 (BioGRID) [PMID 33957083]; DNAJC4 (BioGRID) [PMID 33957083]; DPP8 (BioGRID) [PMID 33961781]; DUSP4 (BioGRID) [PMID 27432908]; DYNC1LI1 (BioGRID) [PMID 35831314]; EFHC1 (IntAct/BioGRID) [PMID 27173435]; EGLN3 (BioGRID) [PMID 26972000]; ENKD1 (IntAct/BioGRID) [PMID 32296183]; ETHE1 (BioGRID) [PMID 31536960]; FAM219B (BioGRID) [PMID 33961781]; FBXO34 (IntAct/BioGRID) [PMID 30021884]; FDX1 (BioGRID) [PMID 31536960]; FDX2 (BioGRID) [PMID 31536960]; FGFR3 (IntAct) [PMID 32814053]; FKBP10 (BioGRID) [PMID 22939629]; FNBP1L (BioGRID) [PMID 22939629]; FXN (BioGRID) [PMID 31536960]; GCSH (BioGRID) [PMID 31536960]; GLOD4 (BioGRID) [PMID 31536960]; GPSM3 (IntAct/BioGRID) [PMID 32296183]; GRHPR (BioGRID) [PMID 31536960]; GSN (IntAct) [PMID 32814053].
COA7 interacts with GUK1 (BioGRID) [PMID 31536960]; HMOX2 (IntAct) [PMID 32814053]; HNF4A (BIND) [PMID 14988562]; HOXB1 (BioGRID) [PMID 33961781]; HSPA4 (BioGRID) [PMID 35831314]; HSPB2 (BioGRID) [PMID 33961781]; HTRA2 (IntAct/BioGRID) [PMID 31617661]; IDH2 (BioGRID) [PMID 31536960]; IGF2R (BioGRID) [PMID 22939629]; IMMP1L (IntAct/BioGRID) [PMID 31617661]; IMMP2L (IntAct/BioGRID) [PMID 31617661]; ISCA2 (BioGRID) [PMID 31536960]; LACTB (IntAct/BioGRID) [PMID 31617661]; LACTB2 (BioGRID) [PMID 31536960]; LAMP2 (IntAct) [PMID 32814053]; LAP3 (BioGRID) [PMID 31536960]; LIG4 (BioGRID) [PMID 22990118]; LMNA (BioGRID) [PMID 35831314]; LYZL6 (BioGRID) [PMID 33961781]; MAP4K3 (BioGRID) [PMID 32640226]; MDC1 (BioGRID) [PMID 22990118]; MICOS10 (BioGRID) [PMID 22114354]; MPLKIP (BioGRID) [PMID 33961781]; MPPED1 (BioGRID) [PMID 33961781]; MSRB3 (BioGRID) [PMID 31536960].
COA7 interacts with MTFP1 (BioGRID) [PMID 33961781]; MTPN (BioGRID) [PMID 31536960]; OMA1 (IntAct/BioGRID) [PMID 31617661]; OPTN (BioGRID) [PMID 31723608]; PABPN1 (BioGRID) [PMID 35831314]; PAK5 (BioGRID) [PMID 27499296]; PARL (IntAct/BioGRID) [PMID 31617661]; PCNA (BioGRID) [PMID 35831314]; PDCD2L (BioGRID) [PMID 33961781]; PDHA1 (BioGRID) [PMID 35831314]; PDK4 (IntAct/BioGRID) [PMID 32707033]; PGM1 (BioGRID) [PMID 31536960]; PHB2 (BioGRID) [PMID 34079125]; PLGRKT (IntAct/BioGRID) [PMID 29568061]; PMPCA (BioGRID) [PMID 31536960]; POGLUT3 (BioGRID) [PMID 31536960]; PPA1 (BioGRID) [PMID 31536960]; PPP1CA (BioGRID) [PMID 35831314]; PRDX6 (BioGRID) [PMID 31536960]; PRPF40A (IntAct) [PMID 32814053]; PSMD14 (BioGRID) [PMID 30745168]; RAN (IntAct) [PMID 32814053]; RASSF2 (IntAct/BioGRID) [PMID 24255178]; RPA1 (BioGRID) [PMID 35831314]; SCAF4 (BioGRID) [PMID 22939629].
COA7 interacts with SCO1 (IntAct/BioGRID) [PMID 29568061]; SDHAF2 (BioGRID) [PMID 22939629]; SEC23IP (BioGRID) [PMID 35831314]; SELENBP1 (BioGRID) [PMID 22939629]; SFXN1 (IntAct/BioGRID) [PMID 29568061, 34079125]; SLC16A11 (IntAct) [PMID 28666119]; SLC25A12 (BioGRID) [PMID 32877691]; SLC25A51 (BioGRID) [PMID 32877691]; SNRPB (IntAct/BioGRID) [PMID 32296183]; SOX15 (BioGRID) [PMID 35831314]; SPRED1 (IntAct) [PMID 32814053]; SPRYD7 (BioGRID) [PMID 33961781]; SUOX (IntAct/BioGRID) [PMID 32296183]; SURF1 (BioGRID) [PMID 32877691]; SVIL (BioGRID) [PMID 22939629]; TBCA (BioGRID) [PMID 31536960]; TENT5B (BioGRID) [PMID 33961781]; TIMM29 (BioGRID) [PMID 32877691]; TIMP3 (BioGRID) [PMID 33961781]; TLE5 (IntAct/BioGRID) [PMID 32296183]; TRIM55 (IntAct/BioGRID) [PMID 31391242]; TRIM63 (IntAct/BioGRID) [PMID 31391242]; TRIM67 (BioGRID) [PMID 36215168]; TXNDC17 (BioGRID) [PMID 22939629]; UBA6 (BioGRID) [PMID 35831314].
COA7 interacts with VMA21 (BioGRID) [PMID 22939629]; VPS35 (BioGRID) [PMID 35831314]; WASH4P (IntAct/BioGRID) [PMID 30021884]; WDHD1 (BioGRID) [PMID 22939629]; YME1L1 (IntAct/BioGRID) [PMID 31617661]; ZFAND5 (IntAct/BioGRID) [PMID 30021884]; ZRANB1 (BioGRID) [PMID 35944360].